# resistance to chemicals: decreased (Calcofluor White)

Organism: Nakaseomyces glabratus CBS 138
Source: Candida Genome Database phenotype annotations

Genes whose perturbation gives this phenotype (22):
- ADA2 (chromatin-binding transcription regulator ADA2): null, haploid, classical genetics PMID:29535147; null, homozygous diploid, classical genetics PMID:29311082
- ANP1 (Anp1p): null, haploid, classical genetics PMID:23720756
- CNA1: null, haploid, classical genetics PMID:22690377; null, haploid, large-scale survey PMID:24945925
- CNB1 (calcineurin regulatory subunit B): null, haploid, classical genetics PMID:20100876; null, haploid, classical genetics PMID:22690377; null, haploid, large-scale survey PMID:24945925
- CWH41 (mannosyl-oligosaccharide glucosidase): null, haploid, large-scale survey PMID:24945925
- ERG6 (sterol 24-C-methyltransferase): unspecified, haploid, classical genetics PMID:17158937
- GCN5 (histone acetyltransferase GCN5): null, haploid, classical genetics PMID:35658596
- KEX2 (kexin KEX2): null, haploid, classical genetics PMID:11580846
- KRE1 (Kre1p): null, haploid, large-scale survey PMID:24945925
- KRE5 (Kre5p): repressible, haploid, classical genetics, under repressive conditions PMID:27548283
- KRE9 (Kre9p): null, haploid, classical genetics, glucose or galactose as carbon source PMID:9748432
- LEM3 (Lem3p): null, haploid, classical genetics PMID:16078083
- MNN11 (alpha-1,6-mannosyltransferase): null, haploid, classical genetics PMID:23720756
- MNN2 (alpha-1,2-mannosyltransferase MNN2): null, haploid, classical genetics PMID:23720756
- NGK1 (hexokinase): overexpression, haploid, classical genetics, After 1 day on medium containing GlcNAc PMID:41769087
- PDR1 (drug-responsive transcription factor PDR1): null, haploid, classical genetics PMID:16078083
- RAD6 (E2 ubiquitin-conjugating protein RAD6): null, haploid, classical genetics PMID:40850399
- SLG1 (Slg1p): null, haploid, large-scale survey PMID:24945925
- SLT2 (mitogen-activated serine/threonine-protein kinase SLT2): null, haploid, classical genetics PMID:16078083
- STE20 (mitogen-activated protein kinase kinase kinase kinase STE20): null, haploid, classical genetics PMID:15164359
- UBP10 (ubiquitin-specific protease UBP10): null, haploid, classical genetics PMID:41481127
- VIG9: null, haploid, large-scale survey PMID:24945925

Parent terms: is a resistance to chemicals: decreased
